Organism: Mus musculus
Source: UniBind robust binding sites (part 5 of 7)
Method: ChIP-seq peaks with a well-placed motif match, within 1000 bases of a transcription start site; from most of the collection's experiments

Genes with a site, most supported first, continued:
Gm34648, ENSMUSG00000107232, Gm42761, Gm31049, Gm43232, Adgrl3, Gm25765, Epha5, ENSMUSG00000106282, Stap1, Gm16579, Gm43055, Ugt2b36, Gm31230, Gm5717, Csn1s1, Gm7337, Mkrn1-ps1, ENSMUSG00000084500, Ankrd17, Gm43363, Rassf6, Ereg, Gm19610, ENSMUSG00000106917,
Gm43688, Odaph, Gm22728, Gm25290, Cxcl9, Nup54, Gm43172, Septin11, Gm43173, Mrpl1, ENSMUSG00000106263, Gm42604, Naa11, ENSMUSG00000097516, Gk2, Antxr2, Gm42759, Fgf5, ENSMUSG00000104545, Bmp3, ENSMUSG00000089809, ENSMUSG00000090146, 4930522N08Rik, Gm16226, Gm17092,
Enoph1, Hnrnpdl, Gm9932, Cops4, Hpse, Mrps18c, Helq, Gm43511, ENSMUSG00000092354, Wdfy3, ENSMUSG00000106586, Arhgap24, Gm43789, Mapk10, Gm42619, ENSMUSG00000104684, 1700016H13Rik, Aff1, Hsd17b11, Gbp9, Gbp8, Gbp4, Gm26519, ENSMUSG00000105826, Lrrc8c,
Gm32736, Barhl2, ENSMUSG00000099061, Gm29464, Zfp644, Gm28039, ENSMUSG00000106554, Tgfbr3, Ephx4, Gm42902, Lpcat2b, ENSMUSG00000090558, Gfi1, Mtf2, Gm42518, Cplx1, Tmem175, Gak, 1700047L14Rik, Zfp1007, A430073D23Rik, Zfp932, ENSMUSG00000097863, Gtpbp6, Pgam5,
Lrcol1, A630023P12Rik, Ulk1, Gm42779, Mir701, Gm43676, Gm42489, Gm16019, E130006D01Rik, ENSMUSG00000104538, Gm26953, ENSMUSG00000098395, Gm43759, ENSMUSG00000093637, Sez6l, 1700095B10Rik, Crybb2, Gm42161, Lhfpl7, Sgsm1, ENSMUSG00000104705, Mir7230, Gm17122, Ssh1, Gm17833,
Gm42913, Acacb, Gm13784, Myo1h, Kctd10, Ube3b, Mmab, Mvk, Gm42789, Git2, 4930519G04Rik, Gm9936, Oasl1, Gm13822, Pop5, Rnf10, Gm43231, ENSMUSG00000094377, ENSMUSG00000096243, Mir7029, Gm13842, ENSMUSG00000090728, Ccdc60, ENSMUSG00000086945, ENSMUSG00000107172,
Gm42854, Srrm4, ENSMUSG00000107237, Taok3, Ksr2, Fbxo21, ENSMUSG00000088085, Gm43342, 1700081H04Rik, ENSMUSG00000106991, Gm16064, ENSMUSG00000107063, ENSMUSG00000064617, Lhx5, Lhx5as1, Gm15690, Dtx1, Gm43068, Oas1e, Oas1d, Rph3a, Gm42930, Trafd1, Gm15547, Aldh2,
Gm42879, ENSMUSG00000105795, Ppp1cc, Gm42748, Arpc3, Gm42829, P2rx7, Gm10064, A930024E05Rik, Gm38102, Setd1b, Hpd, ENSMUSG00000087336, Gm15747, Gm42907, Gm42908, Rpl31-ps6, Il31, Vps33a, Gm42651, Hcar1, Ccdc62, Vps37b, ENSMUSG00000106261, Arl6ip4,
Pitpnm2os2, Mphosph9, Mtrfr, ENSMUSG00000088650, Gm42838, Gm42633, Bri3bp, ENSMUSG00000098350, Tmem132b, 1700081B01Rik, 4933438B17Rik, 4930572K03Rik, ENSMUSG00000104971, Gm42495, Fzd10os, Fzd10, Rimbp2, ENSMUSG00000104681, Zfp11, Psph, Cct6a, Chchd2, Rabgef1, Ndufa12-ps, Tmem248,
Caln1, Gm43418, ENSMUSG00000088972, Gm42443, Gm42442, 4930563F08Rik, Gm42440, Gm36667, ENSMUSG00000106800, Castor2, Gm15627, Gtf2i, Gtf2ird1, Gm42882, Gm42885, Clip2, Mir7228, ENSMUSG00000072573, Limk1, Tmem270, ENSMUSG00000107322, Gm50473, Mettl27, 9030607J07Rik, Abhd11,
Stx1a, Vps37d, Baz1b, ENSMUSG00000106913, Gm42731, Por, Gm16061, ENSMUSG00000095502, Ssc4d, Rasa4, Polr2j, Gm43604, Prkrip1, ENSMUSG00000086220, Gm38082, Cux1, Fis1, Cldn15, ENSMUSG00000087244, Gm31160, ENSMUSG00000106190, Muc3a, Gm43012, Ephb4, Mir6418,
Epo, Actl6b, Mospd3, Irs3, Nyap1, Spacdr, Mepce, ENSMUSG00000105787, Zkscan1, Gm43493, Zscan21, Zfp113, Cops6, Cnpy4, Taf6, Mblac1, Gal3st4, Gpc2, Stag3, Gm43720, Cyp3a61-ps1, Zfp157, Fam20c, Foxl3, Sun1,
Cox19, Mir339, Gm43702, Eif3b, Grifin, ENSMUSG00000093344, ENSMUSG00000084934, ENSMUSG00000085540, ENSMUSG00000097947, Mmd2, ENSMUSG00000082308, Actb, ENSMUSG00000105714, Zfp316, BC030343, Zdhhc4, ENSMUSG00000089889, Gm43397, Daglb, Gm42502, Aimp2, ENSMUSG00000079109, ENSMUSG00000075569, Ccz1, Lmtk2,
Bhlha15, Gm23995, Kpna7, Gm43563, Pdap1, Bud31, Zkscan14, Zkscan5, Wasf3, Gpr12, 4930573C15Rik, Rpl21, Gm25091, Gsx1, Cdx2, Gm43460, Gm42883, Flt1, Slc46a3, ENSMUSG00000106733, ENSMUSG00000108207, Gm42791, 5930430L01Rik, Gm15406, Gm24105,
ENSMUSG00000105790, Alox5ap, ENSMUSG00000107271, Gm20488, Gm43152, Gm43151, Gm43150, ENSMUSG00000107164, Wdr95, ENSMUSG00000106674, Gm43452, Gm42557, Fry, ENSMUSG00000106764, Gm43690, N4bp2l2, Stard13, ENSMUSG00000097321, Rfc3, Gmfg-ps, Gm26736, Pon3, Asb4, Pdk4, Dync1i1,
ENSMUSG00000097900, Gm44094, Dlx5, Gm44048, 1700012J15Rik, Glcci1, ENSMUSG00000107724, Gm8744, Coxfa4, Phf14, Gm5300, Gm2796, Samtor, Smim30, 1110019D14Rik, Gm43924, Gm36503, Gm4876, Cav2, Cav1, ENSMUSG00000099244, ENSMUSG00000098570, Asz1, Cftr, Cttnbp2,
Kcnd2, Tspan12, Gm30270, Cped1, Wnt16, ENSMUSG00000096721, Fezf1, Cadps2, Gm20706, Iqub, Ndufa5, Asb15, Gm42689, Gm22267, Tmem229a, Gm5302, Gpr37, Pot1a, Gm20756, Mir592, Arf5, Snd1, Mir129-1, ENSMUSG00000095596, Calu,
Ccdc136, Gm43029, Tnpo3, ENSMUSG00000107012, ENSMUSG00000082036, Mir182, Rncr4, ENSMUSG00000087846, Mest, Mir335, Lncpint, Gm14532, 1700012A03Rik, ENSMUSG00000086675, Gm42895, Gm13853, ENSMUSG00000087356, Slc35b4, ENSMUSG00000086762, Akr1b10, Cald1, Gm43748, Wdr91, Cnot4, Nup205,
Gm2189, ENSMUSG00000029837, D630045J12Rik, 1700025N23Rik, Slc37a3, Mrps33, ENSMUSG00000106827, Gm37003, Wee2, Tas2r138, ENSMUSG00000104326, Trbv30, Gm38018, Trbj2-7, Gstk1, Casp2, Fam131b, Zyx, Tas2r143, Tcaf3, ENSMUSG00000107986, Or2a55-ps1, Cntnap2, Gm43879, Ezh2,
Rny1, Zfp786, Zfp783, Zfp956, ENSMUSG00000092928, ENSMUSG00000108275, Atp6v0e2, 1700026J14Rik, Zfp775, AI854703, Gimap8, ENSMUSG00000108130, Gm10242, Igf2bp3, Tra2a, Gm18007, Gsdme, Osbpl3, C530044C16Rik, Gm44109, Gm44402, Mir148a, Gm6559, Snx10, Gm15050,
ENSMUSG00000098683, ENSMUSG00000099270, ENSMUSG00000098538, Evx1, Evx1os, 1700094M24Rik, Gm24355, Gm44080, Chn2, Wipf3, Scrn1, Crhr2, Adcyap1r1, Neurod6, Itprid1, Ppp1r17, Pde1c, Lsm5, Fkbp9, Nt5c3, Vmn1r19, ENSMUSG00000093535, Ppm1k, Pyurf, Vmn1r24,
Vmn1r26, Fam13a, Snca, Ccser1, ENSMUSG00000097924, Grid2, ENSMUSG00000108242, Hpgds, Gm8479, ENSMUSG00000088832, Gm31520, ENSMUSG00000107869, Gm25260, Gm44208, Gm44083, Igkv17-134, Igkv14-130, Igkv9-129, Igkv17-127, Igkv17-121, Igkv11-114, Igkv14-100, Igkv13-76, Igkv4-73, Igkv5-48,
ENSMUSG00000096560, Thnsl2, Gm44174, Cd8a, Kdm3a, Gm44770, Immt, Gm44771, Polr1a, Ptcd3, ENSMUSG00000108344, St3gal5, 4933431G14Rik, Atoh8, Sftpb, Usp39, Tmem150a, Rnf181, Particl, Mat2a, Gm20536, Gm15402, ENSMUSG00000107610, Dnah6, Or6g1-ps1,
Gm31747, ENSMUSG00000093964, ENSMUSG00000096282, ENSMUSG00000106544, Lrrtm1, Mrpl19, Eva1a, Hk2, 2310069B03Rik, Loxl3, Gm44287, Ino80b, ENSMUSG00000085782, Mob1a, Tet3, B230319C09Rik, Actg2, Ankrd53, 1700124L16Rik, Tex261, Gm15475, Gm10445, Cyp26b1, Gm43954, Sfxn5,
Smyd5, Dusp11, 4930553P18Rik, Figla, Add2, Gm44090, Tgfa, Pcyox1, Gm44214, Gmcl1, Gm44093, Gm44091, Gm44415, Gm44418, Gm44414, Gkn1, Prokr1, ENSMUSG00000108118, Copg1, ENSMUSG00000108227, Gm44187, Gata2, Kbtbd12, Gm43999, Gm43937,
Gm15612, Gm44178, ENSMUSG00000087799, Gm26811, Gm43903, Vmn1r44, Gm44117, Klf15, Gm44236, Hdac11, ENSMUSG00000107397, Slc6a6, ENSMUSG00000108784, ENSMUSG00000087317, Prickle2, ENSMUSG00000097462, Gm22840, Gm44315, Lrig1, Nup50l, Eogt, Gm44065, Arl6ip5, Frmd4b, Gm23703,
Mitf, ENSMUSG00000087946, Gm23234, Gm44107, Gm44108, ENSMUSG00000084157, ENSMUSG00000108074, Gm43948, ENSMUSG00000097834, ENSMUSG00000108076, Gm43953, Pdzrn3, Cntn3, Chl1, Il5ra, Lrrn1, Gm44279, ENSMUSG00000098674, Edem1, Gm44125, Gm44161, Gm44192, ENSMUSG00000100219, Lmcd1, Oxtr,
Srgap3, Gm44081, Setd5, Gt(ROSA)26Sor, Tada3, Arpc4, Fancd2os, Gm44199, Vhl, Gm43963, Tatdn2, Gm44167, Atp2b2, Gm15082, Hrh1, Gm44331, Tamm41, Gm17482, Timp4, Cand2, Mir7660, Efcab12, Mbd4, Ift122, Rho,
Tmcc1, Washc2, 9530062K07Rik, Or6d13, Or6d14, Gm18485, Rassf4, 6820426E19Rik, Zfp637, Zfp239, Gm43863, Ret, Bms1, Zfp248, Zfp9, Cacna2d4, Lrtm2, Wnk1, Ninj2, Gm44124, Cecr2, Slc25a18, Atp6v1e1, Bcl2l13, Gm44260,
Gm43916, Pex26, Usp18, ENSMUSG00000078042, Gm43922, Gm43934, Klrg1, ENSMUSG00000108090, Rimklb, Gm16557, Foxj2, Gm26826, C3ar1, Gm23554, Vmn2r-ps34, 1700027F06Rik, Gm44006, Clstn3, C1rl, ENSMUSG00000107552, Lpcat3, Mir141, Gm29008, Grcc10, Rnu7,
Lrrc23, Cdca3, Usp5, P3h3, Pianp, Lpar5, Mir7045, Iffo1, Mir3098, Cd27, Gm24175, Gm44259, 4930417O13Rik, Ntf3, Kcna5, ENSMUSG00000107368, Ndufa9, Akap3, Tigar, 9330179D12Rik, ENSMUSG00000106755, Gm43635, Gm43636, ENSMUSG00000106843, Gm42811,
ENSMUSG00000107060, ENSMUSG00000085813, ENSMUSG00000076327, Tspan9, Gm21893, Gm44190, Itfg2, ENSMUSG00000037827, Gm43907, Klrb1b, Gm44511, ENSMUSG00000107946, Clec2i, BC064078, Clec2d, Clec2m, Gabarapl1, ENSMUSG00000097675, Ybx3, Etv6, Hebp1, Fam234b, Gm14329, ENSMUSG00000086614, Grin2b,
Gm26653, Gm6728, ENSMUSG00000071141, Gm44131, Plbd1, BC049715, ENSMUSG00000107734, Mgst1, Lmo3, B230110G15Rik, Gm44266, Igbp1b, Gm44267, ENSMUSG00000089558, ENSMUSG00000100707, Gm10400, Gm30784, Gm18159, ENSMUSG00000088239, Ldhb, Gm7457, Gm44306, Etnk1, 4930579D09Rik, Sox5,
Sox5os2, Bcat1, Gm26666, Kras, Gm15706, ENSMUSG00000087277, Gm44428, ENSMUSG00000087204, Lmntd1, Rassf8, ENSMUSG00000085658, Bhlhe41, ENSMUSG00000108161, 4930479D17Rik, Bmal2, 1700034J05Rik, Mrps35, Klhl42, Pthlh, Ccdc91, ENSMUSG00000086019, Gm15763, Gm44021, Ipo8, 2610017A05Rik,
Gm43908, Dennd5b, Etfbkmt, ENSMUSG00000107526, ENSMUSG00000081126, Bicd1, Gm21814, Myadm, Cacng7, Cacng8, Gm9567, Cacng6, 3300002P13Rik, ENSMUSG00000107985, Gm44920, Ndufa3, Oscar, Rps9, 9430041J12Rik, Leng9, ENSMUSG00000077965, Gm15494, Ppp1r12c, Tnni3, Ptprh,
Gm24537, Il11, Tmem190, Rpl28, Zfp579, 4632433K11Rik, ENSMUSG00000109549, Epn1, Gm45069, Zfp667, Zfp78, Gm20715, Gm44863, Gm22649, Gm44586, Zfp773, ENSMUSG00000096314, Vmn2r56, Zscan22, Rps5, Zfp324, Chmp2a, Pla2g4c, Obox3-ps7, Selenow,
Kptn, Slc8a2, Inafm1, Sae1, Gm29442, Gm8209, Strn4, Prkd2, Gng8, ENSMUSG00000108671, Gm25815, Ccdc8, Hif3a, ENSMUSG00000094381, ENSMUSG00000108792, Nanos2, Gm45058, Irf2bp1, Sympk, Fbxo46, Gipr, Mir330, Opa3, ENSMUSG00000089636, Vasp,
Rtn2, ENSMUSG00000108854, Mir343, Trappc6a, Bloc1s3, Nkpd1, Gemin7, Apoe, Bcam, Gm26600, Gm16175, Ceacam16, Gm16184, Ceacam20, Zfp235, Zfp111, Zfp61, Gm50092, Gm53033, Irgq, Ethe1, Zfp575, Gm4598, Cd177, Rps19,
Arhgef1, Mir7046, Mir6537, D930028M14Rik, Gsk3a, Cic, 4732471J01Rik, Lipe, Dmac2, Cyp2b10, Cyp2a4, Gm42375, Egln2, Mia, Gm21983, Snrpa, Actmap, Shkbp1, Gm20479, Sptbn4, Blvrb, ENSMUSG00000082016, Sertad1, Hipk4, Pld3,
2310022A10Rik, Akt2, Map3k10, Zfp60, Zfp626, Zfp607a, ENSMUSG00000108314, Gm55488, Zfp974, Zfp850, Gm18672, Plekhg2, Paf1, Med29, Gm53047, Sycn, Fbxo17, Sirt2, Nfkbib, Hnrnpl, Gm44702, Ech1, Lgals4, Lgals7, Map4k1,
Eif3k, Gm26604, Rasgrp4, Spred3, Catsperg1, Wdr87, Catsperg2, Zfp84, Zfp30, Zfp790, Zfp940, Gm26554, Zfp420, Zfp27, Zfp383, Zfp74, ENSMUSG00000063623, Zfp568, Zfp14, Zfp146, Gm5113, 1700020L13Rik, Wdr62, Alkbh6, Lrfn3,
Lin37, Psenen, U2af1l4, Gm49396, Cox6b1, Haus5, Gm21982, ENSMUSG00000066620, Tmem147, Tmem147os, Ffar2, Ffar3, Fxyd7, Fxyd1, Scn1b, Gm10640, Scgb2b2, Scgb2b5-ps, Scgb2b23-ps, Gpi1, Gm44567, Lsm14a, ENSMUSG00000086184, ENSMUSG00000108732, Gm12781,
Chst8, Gm45094, Gm35611, Lrp3, Gpatch1, Cep89, Faap24, Gm18254, Rgs9bp, Tshz3, Gm37452, Zfp536, Plekhf1, Zfp939, ENSMUSG00000087914, Gm50466, Gm45008, Vstm2b, A230077H06Rik, Gm45172, AW146154, Zfp788, Zfp141, Zfp975, ENSMUSG00000077022,
Lim2, Cldnd2, Gm44816, Zfp175, Gm44818, Ctu1, ENSMUSG00000108783, Klk11, Klk8, 2310002F09Rik, Klk1b8, Klk1b2-ps, Klk1b9, Gm44756, Klk1b10-ps, Klk1b22, 1700028J19Rik, 2410002F23Rik, Gm28496, Gm15517, Gm18307, Aspdh, Gm44646, Gm44832, Zfp473,
Vrk3, Atf5, ENSMUSG00000074141, Nup62, Tbc1d17, Med25, Fuz, Cpt1c, Irf3, Bcl2l12, Rras, Rps11, Rpl13a, Gfy, Kash5, Lin7b, Saxo3, Ftl1, ENSMUSG00000110350, Bax, ENSMUSG00000110357, Dbp, Grin2d, Kdelr1, Tmem143,
Syngr4, Gm45674, Gm18706, Kcnj11, Abcc8, ENSMUSG00000094229, Saa1, Ldha, Gm45737, Tmem86a, Gm45474, LOC102637012, Ptpn5, Gm44969, Mrgpra6, Csrp3, Gm45282, Htatip2, Nell1, Nell1os, 4933405O20Rik, Slc17a6, Gm29296, Gm45235, Luzp2,
Gm24116, ENSMUSG00000108326, Tubgcp5, Nipa2, ENSMUSG00000087178, Gm44508, Nipa1, Gm34121, Oca2, Gm44977, Gabrg3, Gm9962, Gabra5, ENSMUSG00000077356, Gm6226, Gm44743, Gm44562, ENSMUSG00000094609, ENSMUSG00000094960, Mir344d-1, ENSMUSG00000096893, ENSMUSG00000095292, ENSMUSG00000096189, Mir344c, Mir344,
Mir344-2, Mir344g, A330076H08Rik, Mir344f, Gm32061, 4930554H23Rik, Otud7a, ENSMUSG00000087989, Gm44627, Gm45054, Mir211, Entrep2, Gm44792, Tm2d3, 1810008I18Rik, Gm44752, Gm10974, Mir7057, ENSMUSG00000109039, Gm44610, Gm45098, Gm44668, ENSMUSG00000109342, Synm, Gm45102,
ENSMUSG00000080609, Gm39027, Igf1r, Pgpep1l, Fam169b, ENSMUSG00000086628, ENSMUSG00000109453, Gm23795, ENSMUSG00000109524, Gm44535, ENSMUSG00000109280, Gm44946, Gm17988, 4930441H08Rik, Mctp2, Gm44725, Gm28746, ENSMUSG00000108778, 4930429H19Rik, Gm26176, Gm7580, ENSMUSG00000108570, ENSMUSG00000088683, Sv2b, 1500012K07Rik,
ENSMUSG00000087896, Klhl25, ENSMUSG00000108390, ENSMUSG00000052629, Isg20, Gm44815, Acan, Gm26633, Gm44639, ENSMUSG00000082400, Polg, ENSMUSG00000108599, ENSMUSG00000103663, Gm37608, Gm45169, Gm26646, Ap3s2, ENSMUSG00000097699, Gm44951, Gm21057, ENSMUSG00000108757, Man2a2, ENSMUSG00000091989, Gm44931, Gm15880,
Iqgap1, Zscan2, Nmb, Sec11a, Gm18782, Zfp592, Gm44899, Alpk3, Platr32, ENSMUSG00000109323, Cpeb1, ENSMUSG00000109401, Ramac, 3110040N11Rik, Gm45016, Gm45845, Btbd1, Gm45088, Gm20744, Gm32850, Gm45056, 4933430H16Rik, Gm44724, Gm44723, Gm10610,
Tmc3, Gm45838, Il16, Cfap161, Gm44826, Arnt2, Zfand6, 2610206C17Rik, Vmn2r-ps72, ENSMUSG00000076389, Or6aa1, Or14a256, Folh1, Gm44925, Gm6230, Grm5, Gm44926, Gm25345, ENSMUSG00000080748, Prss23, E230029C05Rik, Gm44861, Picalm, Ccdc83, Tmem126b,
Dlg2, 4930567K12Rik, Gm45201, Ccdc90b, Ddias, Prcp, Fam181b, ENSMUSG00000054061, Gm25860, Gm8309, Mir708, Gm15413, ENSMUSG00000089259, Alg8, Thrsp, Rpl15-ps5, Rsf1os1, Gm45186, Aqp11, Pak1, Gdpd4, Omp, Acer3, ENSMUSG00000108764, Gm45188,
Serpinh1, Snord15b, ENSMUSG00000097974, Gm15635, Slco2b1, ENSMUSG00000109559, Gm18959, Gm17931, Lipt2, Dnajb13, Coa4, Plekhb1, Fam168a, Relt, Arap1, ENSMUSG00000110239, ENSMUSG00000110195, Mir139, Art2a, ENSMUSG00000073985, Folr1, Anapc15, Numa1, Trpc2, Chrna10,
Or52b4i, Or51r1, Trim68, Gm45527, Or52ab7, Or52a33, Or52a20, Or52a24, Or52ae9, Ubqln5, ENSMUSG00000109824, Trim6, Trim34a, Or56b2l-ps1, Or56b2, Or56b2j, Usp17lb, Or52n2b, Or52e18, Or52e4, Or52x1, ENSMUSG00000073908, Or56b35, Gm45331, Trim3,
Arfip2, ENSMUSG00000089847, Gm45799, Tpp1, Dchs1, ENSMUSG00000095457, Gvin3, Or10a5, Nlrp14, Gm3765, ENSMUSG00000109078, Ppfibp2, Cyb5r2, Ovch2, Gm5053, Tub, Trim66, Snora3, Akip1, Tmem9b, 4930431P19Rik, Adm, Ctr9, Gm45378, ENSMUSG00000109808,
Gm5338, Mical2, Parva, ENSMUSG00000106046, Gm5599, Gm45355, Gm15994, Btbd10, Far1, Gm45615, Psma1, Gm45017, Plekha7, ENSMUSG00000108856, Tmc5, Gm39079, Ldaf1, Anks4b, Abca14, ENSMUSG00000109578, E130201H02Rik, Gm45113, Mosmo, ENSMUSG00000097343, Vwa3a,
Gm44661, Eef2k, Mettl9, 4933432K03Rik, Gga2, Plk1, ENSMUSG00000086942, Ern2, ENSMUSG00000108708, Cacng3, Gm44749, Slc5a11, Gm15339, Gm45092, Gm21957, 4930571K23Rik, Gm17137, Xpo6, Gm30928, Sh2b1, Atxn2l, Cln3, Apobr, Bola2, Coro1a,
ENSMUSG00000108382, Tlcd3b, Tmem219, Asphd1, Sez6l2, Cdipt, Cdiptos, Pagr1a, Pagr1b, Maz, Kif22, Gm44939, AI467606, Gm25735, Cd2bp2, Tbc1d10b, Dctpp1, Sephs2, Gm44729, Itgal, Zfp764l1, Prr14, Tmem265, Phkg2, Gm28198,
Rnf40, Cfap119, ENSMUSG00000099579, Zfp629, Gm39090, Mir762, Ctf1, Fbxl19, Gm45204, Zfp668, Zfp646, Gm21974, Vkorc1, ENSMUSG00000108696, ENSMUSG00000108578, Itgad, Rusf1, Gm44673, Sec23ip, Gm44672, Plpp4, ENSMUSG00000108580, Btbd16, 2310057M21Rik, Pstk,
Gm18600, Gpr26, Cpxm2, Gm15677, Gm16764, Fam53b, Eef1akmt2, Gm15718, Tex36, ENSMUSG00000050066, D7Ertd443e, Foxi2, Clrn3, Ptpre, Mki67, ENSMUSG00000109831, Gm9347, Gm45280, ENSMUSG00000109802, Dpysl4, Pwwp2b, Echs1, Or6b13, Or12j4, Syce1,
Gm45785, Ifitm5, Gm45299, ENSMUSG00000088542, Lmntd2, Rassf7, Irf7, Cdhr5, Drd4, Tmem80, Cend1, Slc25a22, Pnpla2, Cracr2b, Cd151, Gm45416, Chid1, Muc2, Gm25416, Dusp8, ENSMUSG00000109958, Krtap5-5, Krtap5-20, ENSMUSG00000089731, Ifitm10,
Tnni2, Ins2, Th, Tspan32, Cd81, R74862, Tssc4, Gm38321, ENSMUSG00000098859, ENSMUSG00000099151, ENSMUSG00000101360, Slc67a1, Tnfrsf23, Mrgpre, Acte1, Shank2, Ppfia1, Gm44930, Gm44929, Fgf3, Ccnd1, Insr, Pnpla6, Trappc5, Gm45231,
Clec4g, ENSMUSG00000074482, Evi5l, ENSMUSG00000086805, Ccl25, Elavl1, ENSMUSG00000109489, Gm7461, Gm6410, Shcbp1, ENSMUSG00000109515, ENSMUSG00000108941, Gm39127, Gm44515, Gm44541, ENSMUSG00000064618, Nalf1, ENSMUSG00000105098, Lig4, ENSMUSG00000109271, Gm32540, B930025P03Rik, Gm45044, 4833411C07Rik, ENSMUSG00000109291,
Gm44956, 9530052E02Rik, ENSMUSG00000108847, ENSMUSG00000085573, Gm44716, Cars2, Ankrd10, Mir7238, Tex29, A230072I06Rik, Gm33175, ENSMUSG00000047935, Gm45560, Atp11a, Mcf2l, Mir9768, F10, ENSMUSG00000091443, Grtp1, Grk1, 1700029H14Rik, Upf3a, Kbtbd11, ENSMUSG00000098322, Gm37844,
Gm45408, ENSMUSG00000110356, Mir3106, Gm16346, Gm25278, Csmd1, ENSMUSG00000110056, Gm16725, Gm15357, Gm21769, Defb52, Defb50, Atp7b, Nek5, Nek3, Tpte, Slc25a15, 1810012K16Rik, Mrps31, Gm45453, Smim19, Slc20a2, Plat, Ank1, ENSMUSG00000106605,
Gm15816, Gins4, Ido2, Gm26208, Adam5, Adam9, Tm2d2, Gm10689, Gm45238, Fgfr1, Nsd3, Gm45342, Plpp5, Ash2l, 1700047A11Rik, Gm45692, ENSMUSG00000105292, ENSMUSG00000087981, Gm45584, Gm45646, 2310008N11Rik, ENSMUSG00000109603, Gm45267, Got1l1, Adrb3,
ENSMUSG00000109674, ENSMUSG00000110154, ENSMUSG00000109657, Gm45751, Gm8096, Dusp26, Pofut3, Nrg1, Wrn, Purg, Gm9951, Dctn6, Mboat4, ENSMUSG00000109869, Gm29243, Gm45350, ENSMUSG00000110178, Gm45301, Eri1, Gm16793, ENSMUSG00000080592, ENSMUSG00000110116, ENSMUSG00000110321, Lonrf1, Gm5787,
Gm18644, Adam24, Gm8423, Gm5345, Pdgfrl, B430010I23Rik, ENSMUSG00000084702, Fat1, ENSMUSG00000097491, Cyp4v3, Fam149a, Gm25309, Ccdc110, Lrp2bp, Ankrd37, Cfap97, Gm24669, Gm39168, Acsl1, Irf2, Gm16675, Gm45479, Gm45481, ENSMUSG00000109759, Gm45600,
ENSMUSG00000086190, Ing2, ENSMUSG00000074357, E030037K01Rik, ENSMUSG00000064508, Gm45864, ENSMUSG00000110544, ENSMUSG00000110480, Tenm3, Gm45829, Gm45577, Gm45673, Vegfc, Spata4, ENSMUSG00000089708, Gm45264, Hpgd, ENSMUSG00000110000, Scrg1, 2500002B13Rik, Hmgb2, Gm45633, BC030500, Galntl6, ENSMUSG00000110381,
1700001D01Rik, Palld, Ddx60, Gm45418, ENSMUSG00000089305, ENSMUSG00000110157, Tmem192, Gm45242, Trim60, Trim61, Marchf1, Npy5r, Npy1r, ENSMUSG00000110533, Psd3, ENSMUSG00000087266, Ints10, Zfp781a, Gm10033, Gm25661, Atp13a1, Zfp866, Gmip, Lpar2, Tssk6,
Mau2, Sugp1, Nr2c2ap, Klhl26, Crlf1, Rex1bd, Uba52, Kxd1, Fkbp8, Ell, Pgpep1, Lsm4, Gm3336, Slc5a5, Mrpl34, Dda1, Gtpbp3, Ccdc194, Mvb12a, Tmem221, Colgalt1, Unc13a, Zfp617, Tpm4, Eps15l1,
Gm45779, Slc35e1, ENSMUSG00000097000, Smim7, Nwd1, ENSMUSG00000093276, Gm45705, Mir28b, Hmgxb4, Mcm5, Gm7069, Prmt9, Tmem184c, Gm45574, Slc10a7, 1700011L22Rik, ENSMUSG00000094594, Gm45430, Smarca5, ENSMUSG00000109584, Gm27048, Gm9725, Gm8167, Mgat4d, Clgn,
Scoc, Or10k2, Ndufb7, Gm45823, Tecr, Ptger1, Pkn1, Adgre5, Adgrl1, Prkaca, Mir1199, Palm3, Il27ra, Mir27a, Mir24-2, Mir23a, Gm26532, Mir3074-2, Yju2b, ENSMUSG00000086067, Calr, ENSMUSG00000087685, Farsa, Gcdh, ENSMUSG00000003812,
Mast1, ENSMUSG00000118643, Junb, Best2, Get3, Tnpo2, Gm45316, Gm45594, Gpt2, Dnaja2, Itfg1, Phkb, ENSMUSG00000106513, Lonp2, ENSMUSG00000082484, Cbln1os, Zfp423, Cnep1r1, ENSMUSG00000062704, Nkd1, Gm45496, Gm35850, Gm19935, Gm6658, Gm45295,
Gm36670, Gm28516, Gm45336, Irx6, Lpcat2, Ces1g, Gm30132, Gm53022, Gm26843, Gnao1, Gm30606, Amfr, Ogfod1, Mt3, Rpl10-ps5, Slc12a3, Nlrc5, Gm45767, Pllp, ENSMUSG00000110708, Ciapin1, Coq9, Gm45757, Drc7, Gm31036,
Cngb1, Spmip8, 4933406B17Rik, Prss54, ENSMUSG00000110661, ENSMUSG00000110623, Gm45246, Cdh8, A330008L17Rik, Gm45422, Cdh5, Bean1, Gm45892, Cklf, ENSMUSG00000110630, Gm45782, ENSMUSG00000069925, Matcap1, ENSMUSG00000110611, E2f4, Tmem208, Fbxl9, Fhod1, Lrrc36, Atp6v0d1,
ENSMUSG00000104168, Acd, Cenpt, Edc4, Lcat, Mir7074, Dpep3, Dpep2, Nfatc3, Slc7a6, Rpl10-ps2, Sntb2, Terf2, Mir7075, ENSMUSG00000102271, Rps18-ps3, Wwp2, ENSMUSG00000110625, ENSMUSG00000109868, Mir3108, D030068K23Rik, Pmfbp1, Pkd1l3, Ist1, Zfp821,
ENSMUSG00000077549, Gm17344, Phlpp2, Chst4, Gm17720, Tle7, Mtss2, ENSMUSG00000090039, Il34, ENSMUSG00000085068, ENSMUSG00000080396, Ddx19b, ENSMUSG00000084808, Rfwd3, Wdr59, Mir7076, Ctrb1, Mon1b, Adamts18, Nudt7, 4933408N05Rik, Wwox, ENSMUSG00000110592, ENSMUSG00000110476, ENSMUSG00000110709,
Gm45720, Hsbp1, ENSMUSG00000110470, Kcng4, Wfdc1, Gm45747, Klhl36, Crispld2, A330074K22Rik, ENSMUSG00000080549, Gm26971, Gm26537, Irf8, ENSMUSG00000097087, Foxf1, ENSMUSG00000098560, Foxc2, Foxl1, 1700018B08Rik, Gm27045, Gm27030, Klhdc4, ENSMUSG00000077421, ENSMUSG00000097812, Mir7237,
Zfpm1, Gm45353, Zc3h18, Il17c, Mvd, Snai3, Acsf3, Gm39271, Gm45893, ENSMUSG00000097637, Afg3l1, Drc4, 4732419C18Rik, Gm45866, ENSMUSG00000085030, 2310022B05Rik, Fsaf1, Gnpat, Sprtn, Gm16237, 4930567H12Rik, Gm45876, Slc35f3, ENSMUSG00000090074, Gm45746,
Gm32856, Alkbh8, Cwf19l2, Gucy1a2, Gria4, Casp4, Pdgfd, Gm48674, Birc2, Yap1, Gm45494, Gm19324, Pgr, Arhgap42, Cntn5, ENSMUSG00000109590, Maml2, ENSMUSG00000093092, Fam76b, Gm47557, Amotl1, ENSMUSG00000111198, ENSMUSG00000111085, Gpr83, Cep295,
ENSMUSG00000111763, ENSMUSG00000111508, Fat3, Or7g33, Zfp426, Zfp266, Ubl5, Col5a3, Ppan, Mrpl4, Gm49373, Fdx2, Raver1, ENSMUSG00000086016, ENSMUSG00000111497, Tyk2, Pde4a, ENSMUSG00000110915, Smarca4, ENSMUSG00000099192, Spc24, Rab3d, Swsap1, Epor, Elavl3,
Acp5, Pigyl, Zfp872, 1810064F22Rik, Zfp599, Gm39307, Zfp810, Gm48652, Gm15600, ENSMUSG00000111275, Gm25861, B3gat1, Gm1110, Gm48796, Gm48901, Gm18585, Gm48902, Gm47716, Gm47717, Adamts15, Zbtb44, ENSMUSG00000097701, Prdm10, 4930517E14Rik, Tmem45b,
ENSMUSG00000111655, Gm18820, Gm47436, Barx2, Gm39317, Gm31871, ENSMUSG00000099025, Gm37192, Gm47778, Kirrel3, St3gal4, 4930581F22Rik, Dcps, Tirap, Rpusd4, Sir2l1, ENSMUSG00000066771, 4933422A05Rik, ENSMUSG00000103259, ENSMUSG00000088605, Ddx25, Gm3428, Chek1, Ccdc15, Robo3,
Tbrg1, Or8b4, Gm17798, AW551984, Or8g54, Or4d5, Or6x1, ENSMUSG00000087047, Gm48127, Gm48129, ENSMUSG00000097205, Hspa8, Crtam, ENSMUSG00000110747, 1700063D05Rik, Mir100hg, Gm8707, Gm35835, ENSMUSG00000111511, ENSMUSG00000110981, 4930546K05Rik, ENSMUSG00000096114, Tlcd5, Pou2f3, Oaf,
Gm36799, Gm47475, ENSMUSG00000110808, A030010E16Rik, Nectin1, C1qtnf5, Cbl, Drc12, Nherf4, Gm10686, Nlrx1, Abcg4, Hinfp, Dpagt1, Hmbs, Rps25, Upk2, ENSMUSG00000060380, Cxcr5, Gm30671, Arcn1, Ttc36, Atp5mg, Ube4a, Scn4b,
Gm17099, Smim35, Gm47964, Lncbate3, Fxyd2, ENSMUSG00000110997, Gm49338, Pcsk7, Rnf214, Pafah1b2, Apoc3, Gm47528, Zpr1, 4931429L15Rik, 4930448E22Rik, Gm47144, ENSMUSG00000111669, Gm47161, Gm47236, Nxpe4, Nnmt, ENSMUSG00000111570, Zw10, ENSMUSG00000105991, Tmprss5,
Drd2, Ncam1, ENSMUSG00000110916, Gm39336, 2310030G06Rik, Fdxacb1, Cfap68, Alg9, Gm25558, 2010007H06Rik, Pou2af3, Gm47854, Arhgap20, Fdx1, Gm33125, Gm47960, AI593442, Gm1715, Exph5, 4930550C14Rik, Rab39a, Gm16380, Skic8, Crabp1, Ireb2,
Chrna3, Nrg4, Tmem266, Gm5917, Gm23407, Scaper, Gm7435, 4930563M21Rik, Pstpip1, Gm26868, Cimap1c, Gm47237, ENSMUSG00000111629, Neil1, Prmt2ip, Scamp5, Fam219b, ENSMUSG00000097445, Cplx3, Gm17231, Arid3b, ENSMUSG00000097604, Islr2, 1600029O15Rik, Loxl1,
Tbc1d21, 1700072B07Rik, Insyn1, Cd276, ENSMUSG00000103486, Gm47271, Arih1, Gm48805, 2010001M07Rik, Larp6, ENSMUSG00000052143, 4933433G08Rik, ENSMUSG00000111033, Gm34424, Rplp1, Anp32a, Cln6, ENSMUSG00000088988, Lctl, Snapc5, Dis3l, Mtfmt, Oaz2, Zfp609, Pclaf,
Dapk2, Herc1, Ca12, ENSMUSG00000074232, BC050972, Tln2, Gm47110, M5C1000I18Rik, C2cd4b, Gm19987, 4930502A04Rik, Rora, Anxa2, Gcnt3, Ccnb2, ENSMUSG00000094366, Sltm, ENSMUSG00000096160, ENSMUSG00000111631, Lipc, Gm38111, Tcf12, Gm19353, ENSMUSG00000098959, Rfx7,
4930509E16Rik, Gm18014, Nedd4, Gm37955, Pygo1, ENSMUSG00000096559, Gm37611, Gm27148, Gm24141, Myo5a, Gnb5, Bcl2l10, 4933433G15Rik, ENSMUSG00000109032, Tmod3, Hmgcll1, Gm26903, Mlip, 5730403I07Rik, ENSMUSG00000099094, Gm21013, Klhl31, Gcm1, Gsta4, Gm47430,
Gm47500, ENSMUSG00000111336, ENSMUSG00000111492, ENSMUSG00000086608, Col12a1, Cox7a2, ENSMUSG00000092581, Filip1, D430036J16Rik, Htr1b, Gm24393, Hmgn3, Gm29054, Gm39384, ENSMUSG00000111820, Ttk, Gm28070, Tent5a, Gm36927, Tpbg, Me1, A330041J22Rik, Ripply2, Gm23176, Gm47620,
Gm20537, Gm10634, Mthfsl, Gm38091, Gm47410, Tmed3, 4930524O08Rik, Morf4l1, Tbc1d2b, Plscr1, Mir6386, Plscr2, Gm37545, Plod2, B430319G15Rik, ENSMUSG00000101357, 1700034K08Rik, Chst2, Gm37805, Gm19193, U2surp, Paqr9, Pcolce2, Gm16127, ENSMUSG00000086585,
ENSMUSG00000100825, Atp1b3, Lrrc78, Rasa2, ENSMUSG00000102097, ENSMUSG00000085541, Spsb4, Slc25a36, Trim42, 4921534H16Rik, Clstn2, Rbp1, Gm1123, Mras, Gm47803, Stag1, Pccb, Ppp2r3a, Gm37945, Gm37260, Ky, ENSMUSG00000088324, Amotl2, Gm18655, Gm37166,
Cdv3, Gm29600, ENSMUSG00000111278, Gm37649, Gm5372, Gm29154, Uba5, Acad11, ENSMUSG00000099773, Cpne4, Mrpl3, Gm38077, Gm15619, Gm38314, Alas1, Gm33564, Rpl29, Acy1, Gpr62, ENSMUSG00000088317, Manf, ENSMUSG00000090207, Cacna2d2, Sema3b, Slc38a3,
Rbm6, Mon1a, Actl11, Gm20661, Dag1, Nicn1, Gm37568, Gm25456, Gm37714, ENSMUSG00000103785, Pfkfb4, Gm38004, Trex1, ENSMUSG00000025646, Gm7628, ENSMUSG00000070282, Nme6, Gm4644, Map4, Elp6, Ptpn23, Nradd, Gm42470, Ccdc12, Myl3,
Prss43, Gm43127, Rp31-ps19, Lrrfip2, Stac, Arpp21, ENSMUSG00000110876, Gm36367, Gm47875, ENSMUSG00000111532, Gm52983, Crtap, Trim71, Cmtm6, Osbpl10, Stt3b, Gm9487, ENSMUSG00000095467, Gm48007, Rbms3, Gm17396, Cmc1, Gm17399, Eomes, Plcd1,
ENSMUSG00000111197, Slc22a14, Csrnp1, ENSMUSG00000111639, Gm49427, Xirp1, Cx3cr1, ENSMUSG00000111792, Gm38642, Myrip, Gm47062, Gm39456, ENSMUSG00000111533, Gm47064, ENSMUSG00000111720, Gm34425, Trak1, Vipr1, Lyzl4, Sec22c, Nktr, Zbtb47, ENSMUSG00000097820, Gm47111, Higd1a,
ENSMUSG00000111079, Gm47117, Gm47128, Gm47140, Zfp445, 1110059G10Rik, Kif15, Tmem42, Gm9856, Gm49323, Clec3b, Cdcp1, Tmem158, Lars2, Limd1, Ppp2r3d, Mycs, Bmp15, Shroom4, Plp2, Praf2, Gripap1, Pim2, Tbc1d25, Porcn,
ENSMUSG00000081381, Lancl3, H2ap, Srpx, Gm14635, Mpc1l, ENSMUSG00000077858, Rpl3-ps1, Nyx, Cask, Efhc2, Fundc1, ENSMUSG00000065068, Gm14636, Tex13c3, Slc9a7, Uba1, Araf, Syn1, Uxt, A230072C01Rik, Zfp300, Gm5124, Wdr44, Dock11,
Zcchc12, Rpl7-ps9, Septin6, Rpl39, Upf3b, Ndufa1, Rnf113a1, Rhox3c, Rhox12, Mcts1, C1galt1c1, Gm5385, Gria3, ENSMUSG00000081398, Xiap, Tex13d, Gm14588, Gm7700, Actrt1, 4930515L19Rik, Gm14648, Zdhhc9, Bcorl1, Enox2, Igsf1,
Or1aa2, Stk26, Rap2c, Gpc4, Pabir2, Pabir3, Gm14585, Mospd1, Gm14592, Rtl8b, Gm14589, Zfp449, ENSMUSG00000058932, Slc9a6, Gm23258, Rbmx, ENSMUSG00000081896, ENSMUSG00000081209, Gm14651, Cdr1os, Gm53013, ENSMUSG00000081001, Slitrk2, Mamld1, Gpr50,
Pnma5, ENSMUSG00000109025, Pnma3, F8a, Gm45015, Trex2, Atp2b3, Slc6a8, Rpl10, Lage3, Pwwp4c, Ctag2l2, Or7b1-ps1, Pwwp4d, Gm14756, Gab3, Gm25520, Mtcp1, Brcc3, Cmc4, Vbp1, Rab39b, Gm14716, Gm14748, Prkx,
Prrg1, Cfap47, Tmem47, Gk, Samt3, ENSMUSG00000084060, ENSMUSG00000084289, Pola1, ENSMUSG00000087255, Pcyt1b, Arhgef9, Zc4h2, Las1l, Ophn1, Efnb1, Eda, Gm14828, Igbp1, Dlg3, Nlgn3, Zmym3, Ogt, ENSMUSG00000087208, Rps4x, Hdac8,
ENSMUSG00000031325, Gm19200, Jpx, ENSMUSG00000099189, Ftx, Gm14874, Gm9164, 5530601H04Rik, 5330434G04Rik, Gm7117, Cox7b, Atp7a, Taf9b, Fnd3c2, Lpar4, Rps6ka6, Apool, Pof1b, Dach2, Gm24831, Klhl4, 4930555B12Rik, ENSMUSG00000082718, Cldn34c1, ENSMUSG00000087983

Transcription factor: Rfx1 (regulatory factor X, 1 (influences HLA class II expression))
